methapyrilene
Homo sapiens, DSigDB

Evidence: ChEMBL activity

Targets (1):
- CYP2D6 (cytochrome P450 family 2 subfamily D member 6 (gene/pseudogene)): AC50 1584.89 nM; AC50 501.19 nM; Potency 501.2 nM; Potency 1584.9 nM
